# exonuclease activity

Organism: Arabidopsis thaliana
Source: Gene Ontology annotations
Aspect: molecular function
Evidence codes: IBA biological aspect of ancestor; IDA direct assay; IEA electronic annotation

Catalysis of the hydrolysis of ester linkages within nucleic acids by removing nucleotide residues from the 3' or 5' end.

Genes annotated directly (2):
- AT4G36050 (endonuclease/exonuclease/phosphatase family protein): enables, IDA PMID:30135084
- DPD1 (Polynucleotidyl transferase, ribonuclease H-like superfamily protein): enables, IDA PMID:21521697

Genes annotated directly: enables, IEA (5):
AT3G27970, XRN3, XRN2, XRN4, AT3G15080

Genes annotated directly: enables, IEA; IBA (7):
SDN3, AT5G40310, SDN2, AT3G50090, AT2G48100, AT5G25800, SDN1

Further genes annotated to more specific terms (78):
- AT4G17620 (glycine-rich protein)
- AT3G12430 (Polynucleotidyl transferase, ribonuclease H-like superfamily protein)
- AT5G26680 (5'-3' exonuclease family protein)
- AT5G06450 (Polynucleotidyl transferase, ribonuclease H-like superfamily protein)
- MRE11 (DNA repair and meiosis protein (Mre11))
- AT3G15140 (Polynucleotidyl transferase, ribonuclease H-like superfamily protein)
- AT1G74390 (Polynucleotidyl transferase, ribonuclease H-like superfamily protein)
- AT1G19025 (DNA repair metallo-beta-lactamase family protein)
- CAF1b (Polynucleotidyl transferase, ribonuclease H-like superfamily protein)
- AT3G12460 (Polynucleotidyl transferase, ribonuclease H-like superfamily protein)
- AT2G25910 (3'-5' exonuclease domain-containing protein / K homology domain-containing protein / KH domain-containing protein)
- AT1G18090 (5'-3' exonuclease family protein)
- AT3G12470 (Polynucleotidyl transferase, ribonuclease H-like superfamily protein)
- CPSF73-I (cleavage and polyadenylation specificity factor 73-I)
- CAF1a (Polynucleotidyl transferase, ribonuclease H-like superfamily protein)
- POLGAMMA1 (polymerase gamma 1)
- SNM1 (DNA repair metallo-beta-lactamase family protein)
- AT5G61390 (Polynucleotidyl transferase, ribonuclease H-like superfamily protein)
- AT5G35910 (Polynucleotidyl transferase, ribonuclease H fold protein with HRDC domain-containing protein)
- AT5G51170 (U6 snRNA phosphodiesterase-like protein)
- AT3G25430 (Polynucleotidyl transferase, ribonuclease H-like superfamily protein)
- RRP41L (3'-5'-exoribonuclease family protein)
- AT5G60370 (exonuclease V-like protein)
- emb2746 (RNA-metabolising metallo-beta-lactamase family protein)
- AT4G13885 (Polynucleotidyl transferase, ribonuclease H-like superfamily protein)
- AT3G12420 (Polynucleotidyl transferase, ribonuclease H-like superfamily protein)
- CER7 (3'-5'-exoribonuclease family protein)
- AT1G29630 (5'-3' exonuclease family protein)
- RRP45a (ribonuclease PH45A)
- AT3G52390 (TatD related DNase)
- EMB2730 (Ribonuclease II/R family protein)
- WRNEXO (Werner syndrome-like exonuclease)
- AT5G14580 (polyribonucleotide nucleotidyltransferase)
- AT1G34380 (5'-3' exonuclease family protein)
- AT4G30900 (DNAse I-like superfamily protein)
- AT3G62320 (Polynucleotidyl transferase, ribonuclease H-like superfamily protein)
- TIL2 (DNA polymerase epsilon catalytic subunit)
- AHG2 (Polynucleotidyl transferase, ribonuclease H-like superfamily protein)
- AT1G61470 (Polynucleotidyl transferase, ribonuclease H-like superfamily protein)
- AT1G27820 (Polynucleotidyl transferase, ribonuclease H-like superfamily protein)
- AT1G48360 (zinc ion binding/nucleic acid binding/hydrolase)
- AT1G06450 (Polynucleotidyl transferase, ribonuclease H-like superfamily protein)
- AT3G11770 (Polynucleotidyl transferase, ribonuclease H-like superfamily protein)
- AT2G45700 (sterile alpha motif (SAM) domain-containing protein)
- AT2G36110 (Polynucleotidyl transferase, ribonuclease H-like superfamily protein)
- POLGAMMA2 (polymerase gamma 2)
- AT1G80780 (Polynucleotidyl transferase, ribonuclease H-like superfamily protein)
- AT1G54440 (Polynucleotidyl transferase, ribonuclease H fold protein with HRDC domain-containing protein)
- AT3G44240 (Polynucleotidyl transferase, ribonuclease H-like superfamily protein)
- AT1G12244 (Polynucleotidyl transferase, ribonuclease H-like superfamily protein)
- AT5G24340 (3'-5' exonuclease domain-containing protein)
- AT1G73875 (DNAse I-like superfamily protein)
- AT3G52050 (5'-3' exonuclease family protein)
- AT1G56310 (Polynucleotidyl transferase, ribonuclease H-like superfamily protein)
- AT5G11350 (DNAse I-like superfamily protein)
- AT5G63960 (DNA polymerase delta subunit 1)
- AT1G27890 (Polynucleotidyl transferase, ribonuclease H-like superfamily protein)
- AT4G39810 (Polynucleotidyl transferase, ribonuclease H-like superfamily protein)
- AT5G48350 (Polynucleotidyl transferase, ribonuclease H-like superfamily protein)
- AT1G77680 (Ribonuclease II/R family protein)
- AT3G48425 (DNAse I-like superfamily protein)
- RIF10 (polyribonucleotide nucleotidyltransferase)
- AT1G15920 (Polynucleotidyl transferase, ribonuclease H-like superfamily protein)
- AT2G13840 (Polymerase/histidinol phosphatase-like protein)
- AT5G07710 (Polynucleotidyl transferase, ribonuclease H-like superfamily protein)
- AT3G58560 (DNAse I-like superfamily protein)
- AT3G12440 (Polynucleotidyl transferase, ribonuclease H-like superfamily protein)
- AT3G58580 (DNAse I-like superfamily protein)
- EMB2763 (ribonuclease II family protein)
- AT5G10960 (Polynucleotidyl transferase, ribonuclease H-like superfamily protein)
- AT3G12410 (Polynucleotidyl transferase, ribonuclease H-like superfamily protein)
- AT2G26970 (Polynucleotidyl transferase, ribonuclease H-like superfamily protein)
- AT1G31500 (DNAse I-like superfamily protein)
- TIL1 (DNA polymerase epsilon catalytic subunit)
- ARP (apurinic endonuclease-redox protein)
- AT3G18500 (DNAse I-like superfamily protein)
- AT2G32070 (Polynucleotidyl transferase, ribonuclease H-like superfamily protein)
- AT2G32415 (Polynucleotidyl transferase, ribonuclease H fold protein with HRDC domain-containing protein)

Identifier: GO:0004527
Parent terms: is a nuclease activity; is a hydrolase activity, acting on ester bonds
Child terms with annotated genes: phosphodiesterase I activity (2); DNA exonuclease activity (30); RNA exonuclease activity (54); 3'-5' exonuclease activity (72); 5'-3' exonuclease activity (17)
